GO term: acetyl-CoA biosynthetic process
Species: Candida parapsilosis CDC317
Database: Gene Ontology annotations
Description: The chemical reactions and pathways resulting in the formation of acetyl-CoA, a derivative of coenzyme A in which the sulfhydryl group is acetylated.
Identifier: GO:0006085
Synonyms: acetyl-CoA anabolism; acetyl-CoA biosynthesis; acetyl-CoA formation; acetyl-CoA synthesis
Parent terms: is a acetyl-CoA metabolic process; is a acyl-CoA biosynthetic process
Aspect: biological process
Evidence codes: IEA electronic annotation

Genes annotated directly (3):
- ACS1 (acetate--CoA ligase 1): acts upstream of or within, IEA
- ACS2 (acetate--CoA ligase): acts upstream of or within, IEA
- CPAR2_807090 (phosphopantothenate--cysteine ligase): acts upstream of or within, IEA
